# Ehlers-Danlos syndrome classic-like 1

Organism: Xenopus laevis
Source: Alliance of Genome Resources disease annotations
Evidence codes: IEA electronic annotation

An Ehlers-Danlos syndrome that is characterized by hyperextensible skin, hypermobile joints, and tissue fragility and that has material basis in omozygous or heterozygous mutation in the tenascin-XB gene (TNXB) on chromosome 6p21.

Associated genes (2):
- tnxb.L (tenascin XB L homeolog): implicated via orthology, IEA based on TNXB (Hsa)
- tnxb.S (tenascin XB S homeolog): implicated via orthology, IEA based on TNXB (Hsa)

Identifier: DOID:0080731
Synonyms: EDSCLL; EDS due to TNX deficiency; Ehlers-Danlos-like syndrome due to tenascin-X deficiency; Ehlers-Danlos syndrome caused by tenascin-X deficiency; Ehlers-Danlos syndrome, classic-like; Ehlers-Danlos syndrome due to tenascin-X deficiency
Parent terms: is a autosomal recessive disease; is a Ehlers-Danlos syndrome
